Organism: Mus musculus
Source: TFLink, small- and large-scale evidence

Targets (1):
Mbp

Transcription factor: Ddx54 (DEAD box helicase 54)
